Gene set: ZNF32-AS2
Species: Homo sapiens
Database: Enrichr library lncHUB lncRNA Co-Expression
Set type: genes whose expression correlates most with the named gene across public RNA-seq samples
Resource: https://amp.pharm.mssm.edu/lnchub/

Genes (100):
- CGRRF1 (cell growth regulator with ring finger domain 1)
- LYSMD1 (LysM domain containing 1)
- POMGNT2 (protein O-linked mannose N-acetylglucosaminyltransferase 2 (beta 1,4-))
- ZNF843 (zinc finger protein 843)
- CRBN (cereblon)
- BCDIN3D (BCDIN3 domain containing RNA methyltransferase)
- INO80B-WBP1 (INO80B-WBP1 readthrough (NMD candidate))
- SERF1B (small EDRK-rich factor 1B)
- ZNF485 (zinc finger protein 485)
- CRYZL1 (crystallin zeta like 1)
- PACRGL (parkin coregulated like)
- ZNF32 (zinc finger protein 32)
- PRDX2 (peroxiredoxin 2)
- ZNF239 (zinc finger protein 239)
- SNAPIN (SNAP associated protein)
- COA5 (cytochrome c oxidase assembly factor 5)
- RPL10A (ribosomal protein L10a)
- SDHAF4 (succinate dehydrogenase complex assembly factor 4)
- ZNF821 (zinc finger protein 821)
- ZNF174 (zinc finger protein 174)
- ZNF501 (zinc finger protein 501)
- WBP1 (WW domain binding protein 1)
- BOD1 (biorientation of chromosomes in cell division 1)
- RPL15 (ribosomal protein L15)
- ZFP37 (ZFP37 zinc finger protein)
- ZSCAN26 (zinc finger and SCAN domain containing 26)
- UBE2E1 (ubiquitin conjugating enzyme E2 E1)
- TAF7 (TATA-box binding protein associated factor 7)
- UNC50 (unc-50 inner nuclear membrane RNA binding protein)
- SPIN2B (spindlin family member 2B)
- ZNF583 (zinc finger protein 583)
- NSL1 (NSL1 component of MIS12 kinetochore complex)
- ACYP2 (acylphosphatase 2)
- MORN4 (MORN repeat containing 4)
- C10orf143 (chromosome 10 open reading frame 143)
- MRPL43 (mitochondrial ribosomal protein L43)
- ZNF491 (zinc finger protein 491)
- ZNF599 (zinc finger protein 599)
- CBY3 (chibby family member 3)
- TMEM128 (transmembrane protein 128)
- CUEDC2 (CUE domain containing 2)
- BEX3 (brain expressed X-linked 3)
- ZNF425 (zinc finger protein 425)
- ATAT1 (alpha tubulin acetyltransferase 1)
- ZNF177 (zinc finger protein 177)
- NPRL2 (NPR2 like, GATOR1 complex subunit)
- PSTK (phosphoseryl-tRNA kinase)
- C2orf76 (chromosome 2 open reading frame 76)
- GABARAPL2 (GABA type A receptor associated protein like 2)
- ZNF627 (zinc finger protein 627)
- ZNF181 (zinc finger protein 181)
- ZNF879 (zinc finger protein 879)
- CDKL3 (cyclin dependent kinase like 3)
- RPL17-C18orf32 (RPL17-C18orf32 readthrough)
- ZFP2 (ZFP2 zinc finger protein)
- ZNF285 (zinc finger protein 285)
- RRAGB (Ras related GTP binding B)
- TRAM1L1 (translocation associated membrane protein 1 like 1)
- ZNF420 (zinc finger protein 420)
- ING4 (inhibitor of growth family member 4)
- SMIM11B
- SERF1A (small EDRK-rich factor 1A)
- ZNF559-ZNF177 (ZNF559-ZNF177 readthrough)
- CCDC121 (coiled-coil domain containing 121)
- CCDC90B (coiled-coil domain containing 90B)
- LRRC27 (leucine rich repeat containing 27)
- TMEM42 (transmembrane protein 42)
- SKP1 (S-phase kinase associated protein 1)
- FAM229B (family with sequence similarity 229 member B)
- DPH5 (diphthamide biosynthesis 5)
- IFT46 (intraflagellar transport 46)
- SMIM11 (small integral membrane protein 11)
- HEMK2 (HemK methyltransferase 2, ETF1 glutamine and histone H4 lysine)
- KLHDC9 (kelch domain containing 9)
- C18orf32 (chromosome 18 open reading frame 32)
- ZNF461 (zinc finger protein 461)
- DCTN3 (dynactin subunit 3)
- ZNF512 (zinc finger protein 512)
- MRPS14 (mitochondrial ribosomal protein S14)
- CAMLG (calcium modulating ligand)
- ZC4H2 (zinc finger C4H2-type containing)
- ZNF22 (zinc finger protein 22)
- ANKRD16 (ankyrin repeat domain 16)
- TMEM218 (transmembrane protein 218)
- ASCC1 (activating signal cointegrator 1 complex subunit 1)
- RPS10 (ribosomal protein S10)
- RBM4B (RNA binding motif protein 4B)
- RPAIN (RPA interacting protein)
- GPR173 (G protein-coupled receptor 173)
- ZNF454 (zinc finger protein 454)
- ARL3 (ARF like GTPase 3)
- DUSP28 (dual specificity phosphatase 28)
- ARIH2OS (ARIH2 opposite strand lncRNA)
- THAP10 (THAP domain containing 10)
- ZNF835 (zinc finger protein 835)
- ZBED8 (zinc finger BED-type containing 8)
- TLCD5 (TLC domain containing 5)
- RPS10-NUDT3 (RPS10-NUDT3 readthrough)
- ZNF415 (zinc finger protein 415)
- DMAC1 (distal membrane arm assembly component 1)
